CDK6 (cyclin dependent kinase 6)
Homo sapiens, KEA3, Cheng.PPI library

Content: binding partners compiled by Cheng and colleagues

Interacting proteins (81):
- ABI1 (abl interactor 1)
- ANKRD12 (ankyrin repeat domain 12)
- ATF6B (activating transcription factor 6 beta)
- ATXN1 (ataxin 1)
- BCL11A (BCL11 transcription factor A)
- CASC3 (CASC3 exon junction complex subunit)
- CBY1 (chibby 1, beta catenin antagonist)
- CCND1 (cyclin D1)
- CCND3 (cyclin D3)
- CDC37 (cell division cycle 37, HSP90 cochaperone)
- CDC6 (cell division cycle 6)
- CDKN1A (cyclin dependent kinase inhibitor 1A)
- CDKN2A (cyclin dependent kinase inhibitor 2A)
- CDKN2C (cyclin dependent kinase inhibitor 2C)
- CDKN2D (cyclin dependent kinase inhibitor 2D)
- CLASRP (CLK4 associating serine/arginine rich protein)
- CNOT7 (CCR4-NOT transcription complex subunit 7)
- CTNNB1 (catenin beta 1)
- DDIT3 (DNA damage inducible transcript 3)
- DEDD2 (death effector domain containing 2)
- EBF4 (EBF transcription factor 4)
- EIF4ENIF1 (eukaryotic translation initiation factor 4E nuclear import factor 1)
- ELK1 (ETS transcription factor ELK1)
- ELOA2 (elongin A2)
- EZH2 (enhancer of zeste 2 polycomb repressive complex 2 subunit)
- FOXM1 (forkhead box M1)
- FOXO3 (forkhead box O3)
- HSF1 (heat shock transcription factor 1)
- ISL1 (ISL LIM homeobox 1)
- KLF10 (KLF transcription factor 10)
- LPIN1 (lipin 1)
- MCM2 (minichromosome maintenance complex component 2)
- MEF2D (myocyte enhancer factor 2D)
- MLLT3 (MLLT3 super elongation complex subunit)
- MSL3 (MSL complex subunit 3)
- MYC (MYC proto-oncogene, bHLH transcription factor)
- N4BP1 (NEDD4 binding protein 1)
- NFATC3 (nuclear factor of activated T cells 3)
- NIPBL (NIPBL cohesin loading factor)
- NUMA1 (nuclear mitotic apparatus protein 1)
- PCNA (proliferating cell nuclear antigen)
- PML (PML nuclear body scaffold)
- POGZ (pogo transposable element derived with ZNF domain)
- PPARGC1A (PPARG coactivator 1 alpha)
- PPHLN1 (periphilin 1)
- PPM1B (protein phosphatase, Mg2+/Mn2+ dependent 1B)
- PRX (periaxin)
- RB1 (RB transcriptional corepressor 1)
- RBL1 (RB transcriptional corepressor like 1)
- RBL2 (RB transcriptional corepressor like 2)
- RBM23 (RNA binding motif protein 23)
- RUNX1 (RUNX family transcription factor 1)
- SENP3 (SUMO specific peptidase 3)
- SIRT1 (sirtuin 1)
- SLBP (stem-loop histone mRNA binding protein)
- SNIP1 (Smad nuclear interacting protein 1)
- SORBS1 (sorbin and SH3 domain containing 1)
- SOX10 (SRY-box transcription factor 10)
- SOX5 (SRY-box transcription factor 5)
- SRSF1 (serine and arginine rich splicing factor 1)
- SRSF11 (serine and arginine rich splicing factor 11)
- SRSF12 (serine and arginine rich splicing factor 12)
- SRSF2 (serine and arginine rich splicing factor 2)
- SRSF7 (serine and arginine rich splicing factor 7)
- SSBP2 (single stranded DNA binding protein 2)
- SYNPO2 (synaptopodin 2)
- TFDP1 (transcription factor Dp-1)
- TGFBR1 (transforming growth factor beta receptor 1)
- TJP2 (tight junction protein 2)
- TPX2 (TPX2 microtubule nucleation factor)
- TRA2A (transformer 2 alpha homolog)
- TRA2B (transformer 2 beta homolog)
- TRAK1 (trafficking kinesin protein 1)
- UHRF2 (ubiquitin like with PHD and ring finger domains 2)
- VGLL4 (vestigial like family member 4)
- ZEB1 (zinc finger E-box binding homeobox 1)
- ZMYM3 (zinc finger MYM-type containing 3)
- ZNF101 (zinc finger protein 101)
- ZNF174 (zinc finger protein 174)
- ZNF335 (zinc finger protein 335)
- ZSCAN1 (zinc finger and SCAN domain containing 1)
